Disease: male breast cancer
Species: Rattus norvegicus
Database: Alliance of Genome Resources disease annotations
Description: A breast cancer that occurs in males.
Identifier: DOID:1614
Synonyms: malignant neoplasm of male breast
Parent terms: is a breast cancer; is a Male Breast Neoplasms
Evidence codes: IEA electronic annotation

Associated genes (2):
- Chek2 (checkpoint kinase 2): implicated via orthology, IEA based on CHEK2 (Hsa)
- Vdr (vitamin D receptor): implicated via orthology, IEA based on VDR (Hsa)
